# PMC8933915-12935 2022 2542 MOESM1 ESM.xlsx-MDA-MET Vs MDA-CTR-Unnamed 1 MET

Organism: Homo sapiens
Source: Enrichr library Rummagene kinases
Set type: gene sets mined from supplementary tables of open-access papers
Resource: https://rummagene.com/

Genes (867):
ABCA1 ABCA3 ABCC3 ABHD14B ABTB2 ACAD11 ACOT13 ACSF2 ACSL5 ACSS2 ACSS3 ADA ADAMTS1 ADGRG1 ADK ADM ADPRM ADTRP AGTRAP AHR AIP AK3 AKR1B1 AKR1C1 AKR1C2
AKR1C3 AKR1C4 ALDH2 ALDH7A1 ALDOC AMN1 ANKRD37 ANKZF1 ANXA6 AOC2 AP1G2 AP4M1 APLP2 APOBEC3B APOBEC3D APOBEC3F APOBEC3G APOBEC3H AREG ARFGAP3 ARG2 ARHGAP17 ARHGEF26 ARHGEF3 ARID3B
ARL5B ARL6IP5 ARMCX2 ARMH4 ARPC3 ARRDC3 ASB1 ASB3 ASIC1 ASS1 ATF3 ATF7IP ATG13 ATP13A3 ATP6V1F ATRX ATXN1L B2M B3GNT3 B3GNT5 B4GALT3 B4GALT4 BACE2 BACH1 BAMBI
BBS9 BCAT2 BCKDHA BCL6 BCL7A BCLAF1 BDH2 BET1 BET1L BHLHE40 BHLHE41 BIRC3 BLOC1S1 BLOC1S3 BLVRA BLVRB BMAL1 BMP2 BNIP3L BRK1 BSDC1 BTN2A1 BTN2A2 BTN2A3P BUD31
C1S C3 CA13 CA5B CA9 CACNA1A CACNB4 CALB2 CALCOCO1 CAMK2D CAMLG CAPG CAPN1 CARD19 CASP4 CASP5 CBFA2T2 CBLB CCBE1 CCDC28A CCL2 CCL20 CCN1 CCN2 CCNG2
CCNL1 CD274 CD276 CD55 CD68 CD9 CDA CDC42EP4 CDCP1 CDK7 CDKN1A CDKN1B CDR2 CDS1 CEBPB CELF2 CEMIP2 CERCAM CETN2 CFB CHCHD10 CHMP1B CHMP2A CHMP5 CHRDL1
CHRM3 CHST11 CISH CKAP4 CLDN12 CLDND1 CLIP4 CLK1 CLK3 CLK4 CMTM7 CNBD2 CNKSR3 CNOT8 COG5 COL6A2 COMMD6 CORO2A COX10 COX17 COX7B CPEB2 CRAT CREB5 CREBRF
CREG1 CRELD1 CREM CRTC2 CRY2 CSF1 CSF2 CSF3 CSNK1E CSRNP1 CSRP1 CST3 CSTA CTBS CTSB CTSD CTSH CTTNBP2NL CUL7 CUX1 CXCL1 CXCL2 CXCL3 CYSTM1 DAB2
DALRD3 DBNDD2 DBP DCTN3 DDIT3 DDIT4 DDT DDTL DEF6 DENND3 DEPDC7 DEPP1 DGKD DGLUCY DHRS1 DHRS7 DLC1 DLG4 DMAC1 DNAJB9 DNAJC4 DNAJC7 DNASE1L1 DNMT3B DOCK2
DPP4 DPYD DRAM2 DSTYK DUSP1 DUSP10 DUSP4 DUSP5 DUSP6 DXO DYSF EAF1 ECSCR EFNA1 EFR3B EGR1 EIF2S3 EIF2S3B ELL2 ELOF1 ELP2 ENO1 EPAS1 EPGN EPHA2
EPHX1 EPS8 ERAP1 ERICH2 ERN1 ERO1B ERRFI1 ESAM ESRP1 ETS2 ETV6 EXD2 EZH1 F11R FAH FAM110A FAM8A1 FBLN5 FBXL5 FBXO3 FBXO32 FBXO36 FBXO8 FEZ2 FGD6
FHIP1A FHIT FHL1 FHL2 FIGN FKBP14 FLNA FLOT1 FNDC3B FOS FOSB FOSL2 FOXK1 FOXN3 FURIN FXR2 G0S2 GAB2 GAB4 GABARAPL1 GABARAPL2 GABARAPL3 GADD45A GADD45B GALC
GALNT3 GALNT6 GATA2 GBP1 GBP2 GBP3 GEM GKAP1 GLIPR1 GLRX GMFG GMPR GNAZ GNS GOLGA4 GOLPH3L GPCPD1 GPI GPR75-ASB3 GPX4 GRAMD1A GRAMD1B GRAMD1C GRINA GRN
GRPR GSN GSTM3 GSTM4 GYPC H1-0 H1-10 H6PD HADHB HAGH HBEGF HBP1 HCFC1R1 HDAC5 HEATR6 HEBP1 HEBP2 HERPUD1 HES1 HES7 HINT3 HK1 HLTF HNRNPK HSD17B7
HSP90B1 HSP90B2P HSPA5 HSPG2 ICAM1 ID1 IDH2 IER2 IER3 IER5 IFI27 IFI27L1 IFI27L2 IFIH1 IFITM1 IFITM3 IGFBP6 IGFBP7 IGFBPL1 IL12A IL13RA1 IL17RE IL1A IL1B IL1RAP
IL1RAPL1 IL31RA IL6 ING1 INO80D INPP5B INSIG1 IRAK2 IRF1 IRF2 IRF9 ITGA5 ITGA6 ITGAM ITPRIP JMY JUN JUNB JUND JUP KCTD13 KDM4C KDM5B KDM5C KDM7A
KISS1 KLF3 KLF4 KLF6 KLF7 KLF9 KLHL15 KLHL24 KLHL36 LAMB1 LAMC2 LAT2 LATS2 LCA5 LCP1 LDAF1 LDOC1 LEMD2 LGALS3 LGALS3BP LGALSL LHPP LIF LIPG LIPH
LMBR1L LOXL1 LPCAT4 LRIG1 LRMDA LRP1 LRP10 LRP2BP LRRC41 LRRC58 LRRC75B LRRC8A LSM6 LTBP4 LYST MAFF MAGED1 MAN2B1 MAP1LC3B MAP1LC3B2 MAP3K13 MAP3K7CL MAPRE3 MAPT MBNL2
MCL1 MCTP1 MDFIC MED12 MEF2D METRNL MFGE8 MFSD6 MGST3 MID2 MIDN MIEN1 MKRN1 MKRN4P MLLT11 MLXIP MMP14 MNDA MOGS MORN4 MPST MPZL2 MRPL34 MRPS5 MSL1
MSMO1 MTMR11 MTMR3 MXD1 MXI1 MXRA7 MYADM MYH9 MYO6 MYO9B MYOF MZT2A MZT2B NAMPT NAP1L1 NAV1 NBR1 NCEH1 NDRG1 NDUFA2 NECTIN2 NEDD1 NEU1 NFE2L2 NFIL3
NFKB2 NFKBIA NFKBID NFKBIZ NFYA NIPAL3 NIPSNAP1 NISCH NKX2-1 NLRP1 NNMT NOCT NOG NOL4L NPC1 NQO1 NR1D1 NR1D2 NR4A1 NR4A2 NRP2 NUAK2 NUP210 OAF OGA
ORAI1 ORAI3 OS9 OSBPL6 OSER1 OSMR OSR2 OSTF1 OTUD1 P2RX4 P4HA2 PABIR3 PAQR5 PARM1 PCGF1 PCGF2 PDE4D PDGFA PDLIM1 PDLIM5 PDP2 PELI1 PELI2 PER3 PFDN5
PGK1 PGM3 PHACTR1 PHF21A PHLDA1 PHLDA2 PIGV PIM1 PIM3 PITPNM1 PITPNM2 PKM PLAAT3 PLAC1 PLAG1 PLAT PLAUR PLD3 PLD6 PLEKHA2 PLEKHA6 PLEKHO2 PLK2 PMAIP1 PML
PNPLA2 PNPLA7 PNPLA8 PNRC1 POFUT3 POGZ POLD4 POLR1D POLR1H POLR3D POU2F1 PPARG PPARGC1A PPM1B PPM1K PPP1R15A PPP1R3B PPP2R5B PRKAB2 PRKAR1A PROCR PROS1 PRTG PSMB9 PSMC6
PTAR1 PTH1R PTK2B PTPN14 PTPRE PTPRJ PTPRO PTX3 PVR PYHIN1 QPCTL R3HDM2 R3HDM4 RAB6B RAC2 RAD1 RALB RALGDS RAP2C RARB RBCK1 RBFOX3 RBM24 RBM26 RBM7
RBMS3 REL REPS2 RETREG3 RFFL RFPL1 RFPL2 RFPL3 RFPL4A RFPL4AL1 RFX3 RGS2 RGS3 RGS9 RIN2 RIPK2 RNF123 RNF169 RNF19B RNF214 RNF44 RNH1 ROPN1L RORA RPL22L1
RPL36A RPL7A RPS25 RPS3A RPS6KA2 RRAS RSRC2 RSRP1 RTN2 RUNX2 RYBP S100A13 S100A3 S100A6 SAA1 SAA2 SACK1B SAMD4A SAT1 SAT2 SATB1 SAV1 SBF2 SCAMP1 SDC3
SDC4 SEC23A SEC24D SEC31A SEC61G SEL1L3 SELENON SEMA4B SERPINA1 SERPINB1 SERPINB9 SERPINE1 SERPINE2 SERTAD1 SERTAD2 SEZ6L2 SGK1 SGTB SH2B3 SHANK2 SIAH2 SIK1 SINHCAF SIPA1L1 SIX1
SLC11A2 SLC16A1 SLC1A3 SLC20A1 SLC25A1 SLC25A23 SLC25A27 SLC25A37 SLC2A1 SLC2A14 SLC2A3 SLC43A1 SLC48A1 SLU7 SNAI1 SNCAIP SNRPD2 SNX33 SNX5 SOD2 SP110 SP6 SPIDR SPRY2 SPRY4
SQOR SQSTM1 SRGN SRPK1 SRPX SRPX2 SSPN ST3GAL1 ST3GAL5 ST8SIA4 STAG2 STARD4 STAT2 STC1 STEAP2 STING1 STK17B STX7 STX8 TAGLN3 TAP1 TAPBP TBC1D10A TBC1D15 TBC1D30
TBCA TCEA3 TCF7L1 TCP11L2 TDRKH TEF TENT5C TGFBR3 TGIF1 TGOLN2 THRAP3 THSD4 TIAL1 TIMP1 TIPARP TM4SF1 TM7SF3 TMED1 TMED4 TMEM143 TMEM156 TMEM158 TMEM167B TMEM238 TMEM53
TMEM59 TMEM71 TMEM91 TNC TNFAIP3 TNFRSF10A TNFRSF10B TNFRSF10C TNFRSF10D TNFRSF11A TNFSF12 TNFSF12-TNFSF13 TNFSF15 TNIP1 TOMM7 TP53INP2 TPBG TPD52L1 TPM4 TPP1 TPTEP2-CSNK1E TRAF3IP2 TRAPPC4 TRIB1 TRIQK
TRPT1 TSC22D2 TSC22D3 TSPAN13 TTBK2 TTC23 TTC39B TTLL3 TXNIP UBA1 UBA6 UBALD2 UBE2E2 UBE2H UBE2L6 UBE2W UFM1 UGCG UHRF2 UIMC1 UPP1 USP2 USP3 UVRAG VAMP2
VAMP8 VAPA VAT1 VEPH1 VGLL4 VPS28 VPS33B VPS41 VPS8 WBP2 WDFY2 WDR59 WDSUB1 WDTC1 WFDC2 WIPI1 WWP1 WWTR1 XPO7 YOD1 YPEL2 YPEL3 YPEL5 ZBTB10 ZBTB43
ZBTB5 ZDHHC1 ZDHHC8 ZEB1 ZER1 ZFC3H1 ZFHX4 ZFP36 ZFP36L1 ZFP36L2 ZFP64 ZNF143 ZNF184 ZNF25 ZNF277 ZNF532 ZNF697

Study: PMC8933915
